Organism: Homo sapiens
Source: ChEA3 tissue library, other lower GI
Content: genes co-expressed with the factor in samples of this tissue

Co-expressed genes (300):
RIF1, SMAD2, ZBTB37, PCM1, SHPRH, MMS22L, ZNF451, MGA, XRCC2, CPLANE1, ZNF280D, BAZ2B, INTS6, AGO3, ZNF562, CLN5, TAS2R64P, PHF3, BRWD1, CFAP69, ZNF264, ZNF292, RPAP2, TOGARAM1, RP11-536C10.3,
PHIP, SCAF11, TPR, RO60, MYO9A, TAS2R30, NOPCHAP1, RALGAPA1, TET2, AC092881.1, SFT2D2, PRDM5, ATAD2B, PHF20L1, UGGT2, PUS7L, ZNF638, MLH3, SRD5A1, CCDC125, BPTF, ZNF37A, HOOK3, LCLAT1, HACE1,
PIAS2, ZNF268, BDP1, ZC3H11D, GDAP2, SPATA6L, ATM, ZBED6, SLFN12L, RICTOR, ZNF480, CCDC169, POU5F2, KYNU, INTU, PHF14, DOCK7, ZNF484, MBD5, ZNF471, AL023806.1, LHFPL5, RP11-749H20.3, DYNC2H1, FGF13,
ZNF141, THADA, AC000367.1, MAB21L3, SPICE1, PPIP5K2, AP002962.1, HECTD1, ZNF43, TRAPPC3L, ALMS1, HERC4, ICE2, MDM4, UNC80, TAS2R15P, TPH2, KIAA0825, RP11-437B10.1, ATR, NSD3, ZNF780A, DELEC1, TECRL, ZNF678,
TEX9, PHC3, ZSCAN30, ATF7IP, CYB5R4, KCNV1, CPSF2, USP37, USP34, TMC2, MTAP, ASH1L, TRPM7, DNAH14, CHD1, RP11-453N18.1, BMPR1A, ZZZ3, ZDHHC15, SSBP2, ZNF644, FBXL4, PIK3C3, PTBP2, MDN1,
DDHD1, RP11-631M21.7, ODF2L, ZNF670-ZNF695, RP11-474L11.5, KDM5A, TRIP11, PTPN4, ALPK1, EVI5, N4BP2, PGBD2, CTD-2554C21.2, CLASP2, CYP46A1, ZNF594, AQR, ADAM32, UBR5, ANKRD36, SMG1, AC073052.1, ARID2, FER, GADL1,
ERCC6L2, WFDC11, ARIH1, PLEKHA3, PREX2, HELB, KLRD1, RTTN, TIGD1, RP11-484L7.2, ANGEL2, RC3H1, JMJD1C, MRPL42, FRK, RP11-274J7.3, ZNF493, AC008072.1, UTRN, TRPS1, USF3, ZMYM2, SHOC1, BLTP1, RP11-157K17.5,
LINS1, ZYG11B, ACVR2B, NPAT, ZNF91, TPRXL, BIRC6, ZNF254, ZNF776, RANBP2, DICER1, ZNF782, MATR3, ASB3, RP11-1264N5.1, NAA25, ATXN3, ZNF148, SERPINA10, REST, RUFY2, LRRTM2, RNF138P1, WDR3, SMG1P3,
B4GALNT2, RP11-351O1.4, CRLF3, N4BP2L2, TAS2R50, UBR3, NIPBL, TRIM13, VPS13C, LRP6, TAS2R31, TEX35, RUFY3, HTRA4, MYLK3, REL, FBXO15, ZNF426, MON2, RP11-797J4.1, FCRL5, SENP6, ZNF333, QTRT2, MED13,
GNAI3, PDHA1P1, ZNF808, BRCA2, NF1, RAD51B, RP11-406H23.5, PSMD10P1, SMCHD1, RAPGEF6, CACNB4, ZNF124, STK3, KNTC1, OSTCP8, RNF169, RP11-393I2.2, ASB4, IQCF3, RP11-631M6.3, ZNF207, SCAI, BOD1L1, WAPL, RLIM,
KIAA0586, MAP3K1, GGNBP1, ZNF81, MAPK6P3, ATRX, ZGRF1, RPS4XP5, AVL9, ZNF587B, EFCAB6, KANSL1L, PBRM1, RP11-539G18.1, TBL1XR1, ZNF519, FSIP2, RPL31P58, OR11A1, DYNAP, KMT2C, PCNX4, CCDC171, SENP5, RLF,
DDX18P5, DCP2, RP11-277I20.2, UBR1, BRD10, ZNF460, AC002400.1, SNX13, RP1-37M3.8, EFHC1, B3GAT1, AC006994.1, MPHOSPH9, POU2F1, TAS2R43, ZNF737, ZNF37BP, PPP1R9A, PAPOLG, PLEKHA5, ZNF772, WDPCP, FANCM, RP11-274B21.1, LECT2

Transcription factor: ZNF121 (zinc finger protein 121)
